Organism: Homo sapiens
Source: GenCC gene-disease validity submissions

Genes (1):
- ALPL (alkaline phosphatase, biomineralization associated): supportive (autosomal recessive, Orphanet) PMID:10737975 PMID:17916236

Disease: perinatal lethal hypophosphatasia
Identifier: MONDO:0016605
